Organism: Homo sapiens
Source: Enrichr library DepMap CRISPR GeneDependency CellLines 2023
Set type: genes whose CRISPR knockout reduces the fitness of a cancer cell line
Resource: https://depmap.org/

Genes (342):
MRPL23, TAS2R46, GPATCH1, JUN, H2AC8, FOXF1, MAP1LC3B, CPD, PRORP, TENT4B, AMY2A, ZDHHC11, NISCH, KIAA1143, OR1D5, DROSHA, DUSP8, TIPRL, KRTAP9-6, CD276, MINDY2, TWF1, ANKRD65, RNF168, SDHAF1,
NFE2L2, C1QTNF4, MRPL2, LCMT1, HJV, LLPH, RNF40, COX5B, BRCA2, SGPP1, WDR73, CXCL2, PDCD6IP, HOXB5, FOSL1, COG4, MRPS35, ZNF658, CDCA3, METTL17, ITGB5, SSH1, MIOS, ARHGEF5, SLC25A5,
RGP1, DEF8, CATSPER1, CTRB2, RANBP3, LST1, CCDC6, ZNHIT1, TACC3, AKIRIN1, SIRT2, JMJD6, MZT2A, CDS2, UQCC3, SMARCA4, RICTOR, TMEM167A, MED19, SLC35B2, SAMD4B, EPC2, QRSL1, FAM50A, MTFP1,
SCG5, CNOT11, ARF6, LTBP3, ATP5MC1, CCDC43, INTS10, ACACA, RASD2, AARS2, PC, FKBP1A, PDCD5, ZFC3H1, CPOX, PTK2, C2orf68, SEPTIN2, HSF1, TADA3, TAF4, CHCHD3, PRCC, FOXO3, LAGE3,
NAF1, XAGE3, WARS2, RPRD1B, SLC41A3, NDUFA2, BIRC2, CNOT9, H3C7, MRPL14, ZFP36L2, HAPLN4, SSX5, CCDC12, TRIM9, IDH3A, FERMT2, EIF3L, INPP5K, TLN1, HDHD3, ADPRS, CYB5B, GOLGA6B, NCKAP1,
MRPL9, CPNE2, FAM219A, MRPS2, ISCA1, LMNA, XRCC2, ISYNA1, UFM1, SOWAHC, TADA2A, NFKBIE, ZW10, HSD17B10, AURKAIP1, H1-2, KCTD10, HAPSTR1, HSD17B7, DAXX, MRPL50, INTS15, GCN1, LDLR, TMEM185B,
MRPS28, GAB1, BRMS1, REEP1, GGN, TEFM, IRX3, MRPL24, CEP152, TRIM61, C16orf95, MRPL47, POLR3D, ELAVL1, PIK3CB, PYURF, LMNB1, MRPL28, RRAGA, COX11, GMNN, VPS54, MTMR4, LSM14A, RAB6A,
TAFAZZIN, ERAL1, DOLK, LAMTOR4, CTDNEP1, ZNF593, RCC1L, ITGAV, VPS4A, MRPL18, BRAT1, RELA, COASY, RABL2A, MRE11, TOR1AIP2, TM7SF2, UQCR11, NFYA, MRPS6, RMI2, GADD45GIP1, YPEL1, RNF31, PALB2,
MKRN1, LSM12, KMT2B, RPP25L, BARD1, MED10, STEEP1, ZNF622, VTI1B, CDK5RAP3, FASN, MRPS18B, CHCHD5, RUNX2, REV3L, EPOP, OR4K1, CARM1, GATAD2A, COG2, RILP, EMC1, H3-3B, NPB, PARN,
CCDC137, PRDM10, FBXO42, SINHCAF, BIRC6, GATC, EAF1, TSEN34, RTRAF, SCNM1, WAC, MRPL16, FZR1, ADAT3, VEZF1, PSPC1, GFM1, MSL1, EMC4, LTAP1, OR10A4, SFTA2, FLII, C3orf38, MRPS9,
ZNF511, SLC39A10, SNRNP48, FURIN, PGM5, NAA30, DIAPH3, PABIR1, AQP7, SCN1B, PTCD1, CAST, CUL2, STUB1, IMPDH2, TAF3, FIS1, PCDHGC3, TSFM, MRPL15, RANBP1, TRMT10C, TBX3, WDR48, POC1A,
MED7, VCL, INTS13, OLA1, NSMCE4A, APC, DNLZ, HOXC10, ARTN, JTB, TRAF2, DPY30, NUP188, FOXL1, MCMBP, KCNJ9, MPRIP, MRPS31, RARS2, NASP, HSD17B12, YEATS2, UBA5, RHOF, PSMG1,
FOXK1, PRRC2A, HNRNPD, SVBP, SREBF1, UBR5, DDX1, KIF18B, THOC6, MRPL44, SSBP3, MBTPS2, TRMT6, UMPS, ATXN7L3, CA5A, PTBP1, TSC22D2, IMMT, PTTG1, CPAMD8, ANXA8L1, TMEM201, PPP6R3, BRCA1,
UNC50, NDUFB4, SLC25A38, MGAT1, GET1, BRD1, OTUD5, SCYL1, CRK, UBE2V1, PFDN4, VOPP1, MRPL17, CAD, TMPO, EFR3A, USE1

Gene set: LN-18
